Disease: immunodeficiency 116
Species: Homo sapiens
Database: Alliance of Genome Resources disease annotations
Description: A T cell deficiency that is characterized by the onset of recurrent upper and lower respiratory tract infections in infancy or early childhood and that has material basis in homozygous mutation in the CD8-alpha gene on chromosome 2p12.
Identifier: DOID:0061082
Synonyms: CD8A-RELATED CONDITION; CD8 Deficiency, Familial
Parent terms: is a autosomal recessive disease; is a T cell deficiency
Evidence codes: IAGP association of genotype and phenotype

Associated genes (1):
- CD8A (CD8 subunit alpha): implicated, IAGP
